# UACC-257

Organism: Homo sapiens
Source: Harmonizome dataset COSMIC Cell Line Gene Mutation Profiles
Set type: cell line
Association: gene-cell line associations by mutation of gene in cell line
Measurement: gene mutation by data aggregation

Genes (558):
CACNA1I, PRKDC, SPATA31F1, KCND3, MYO18B, AMBRA1, COL24A1, OR2AJ1, KLHDC9, AGAP1, WDR62, NANP, MNDA, GUCY2C, SLC8A3, OBSCN, STON1, CCDC60, VNN2, SP2, GALNT13, NIFK, EGLN2, STAT2, FAM78A,
TAF8, USH2A, SLC41A3, CACFD1, KIAA1755, PLCB1, NOXA1, ZFP64, EEA1, ZNF208, USP2, PCDHA2, UBQLNL, SP1, MCPH1, GRB7, SPAG1, EXOC6B, TLR7, SCN7A, ATOSB, IGSF1, COL20A1, EIF4G1, PCDHB7,
MIPEP, ATP5PF, MARCHF6, ADTRP, CD86, PLEKHG2, GPR155, AQR, NACAD, TRPA1, PLA2R1, NLRP6, RRM2B, ATXN2, LRP1B, ZNF432, WRN, ZNF709, ARHGEF6, PDHA2, KIAA0232, NEDD4L, TDRD5, SLC25A46, CYP2C19,
COL6A2, CYP2C9, TTN, TRDN, MYEF2, NUDT21, RBFOX2, DYTN, DACH1, PLA2G4F, OSBPL3, SLC13A1, SLC37A3, SH3BP2, NRXN1, RTN4RL1, EOGT, NEB, ANKRD36C, RSPH14, JPH4, CYTH4, MAP3K4, ITGB4, COX4I1,
TANC1, CNTN6, RBAK, TBCE, CCKBR, MYH4, PPM1K, WDR4, SNTA1, DPYS, KIDINS220, RALBP1, PCDHA6, NEK8, RTN2, HS3ST4, PDXDC2P-NPIPB14P, NALCN, ABCC9, ZNF91, OR56B1, PRSS1, PYHIN1, TRAF4, ARHGEF17,
PLAUR, GRIA4, DBH, MYH15, EDIL3, ROS1, CSMD2, CYP20A1, CDC6, ICE1, CA5A, WNT7A, HMG20B, DDX50, TTC22, TUBGCP3, ZNF44, VCAN, OR7E24, ABCG1, BTBD16, GIMAP8, BFSP2, CDH6, GYS1,
ADCY9, PSMB10, FMN2, FAT4, ANKRD35, ODAM, ATP12A, STARD13, SYNGAP1, MTMR9, CACNA1S, USP37, ELP4, EFNB3, KRABD1, SLC30A1, GLB1L3, SUSD1, MUC2, KMT2C, TUBGCP5, RAE1, LARS1, MUC16, ZFYVE19,
ANKFN1, SYCP2L, IFNGR2, SCYL3, TRRAP, BLTP2, MUC12, PRR5-ARHGAP8, DLGAP4, AADACL3, OR2K2, TTC6, KRT8P11, ANKRD60, FAM47B, FAM47C, RNPS1, ZBTB11, SATB1, GTPBP10, FHAD1, NARF, CASP5, SPATA16, TNFSF11,
TIMM44, TNRC18, SNPH, FSCN2, CYP4A22, WNT10B, CDKN2A, PGK2, PHGDH, DIAPH2, DICER1, SLC6A14, CRNKL1, KCNA3, TMEM63C, WDFY4, OR10A5, LTBP4, OR5D14, RREB1, ADGRF5, ABL1, ADCY10, FCGR3A, SUSD2,
SEZ6L, SHC2, NTPCR, KIAA0319L, OXT, NBAS, ZNF551, HLA-C, TAFA4, LGALS9, KEL, FAT3, ALS2, ZNF41, DPP10, TINAG, TTC39B, DUSP6, SEL1L, PATL1, CHAF1A, RBP2, PLEKHG4B, PIWIL3, TAPBPL,
TENM2, VWA1, MYH6, CPQ, DST, CASP8AP2, PTPRK, GTF3C1, TG, DSCAM, OR2AG1, GPRC5C, PLD2, ITPR2, SUN2, TMEM176A, G6PD, BRF1, SLC1A3, RELN, PPP1R26, KIAA0586, NOS3, LMNA, DOCK4,
USF1, PEX1, ACSM5, GALNS, RELB, IPMK, CEACAM5, IMPDH1, FLNB, POLR1B, ZFYVE27, DSEL, INPP4A, INF2, ZNF229, RIMS1, CHAT, HERC2, CCDC88C, KAT8, CD2AP, CYP2A7, TRIM15, EGFLAM, PEX14,
IPO5, PRR23C, CSH2, CDH8, FOXN4, OPRPN, IBTK, ZNF610, FAM221B, AADACL2, CA10, FGFR3, NBEAL1, NDST3, OPA3, KCTD19, CLSTN2, NEK11, ABCA13, TRPC1, TOMM5, SOX14, DMD, SEPTIN3, TSEN34,
TNN, ELAPOR2, FLG, MECOM, MROH2B, AGR2, PRKD1, S100A7P3, IL1A, RNF17, TEKT1, OR2A2, WDR90, RPL5, COL15A1, CCDC141, ZNF639, HMMR, KIF1A, KCNH8, SCN4A, GABRB2, COL18A1, COL5A1, KDR,
ZNF317, CGNL1, ARHGAP8, ATXN7L2, POTEE, MAT2A, ASB18, H1-3, CNKSR3, C6, LHCGR, PADI2, CRPPA, BAIAP3, KCNH7, PLEC, BRF2, MCM6, CACNA1H, CHD9, DSC2, WNT9A, ST18, TSPAN12, PEAR1,
TRIM46, NAV3, SLFN13, RNF43, ASTE1, NWD1, POC1A, VSIG10, LARP4, SSRP1, FGD5, FHIP1A, DHRS9, EXD2, ZBBX, ABCA9, ZNF568, SCN1A, ZNF90, PIP5K1A, NINJ1, KAT6B, PPP1R14B, IQSEC3, SCN3A,
PDE4DIP, PRSS3, PIGO, SLCO2A1, MGAM, SPRR2B, RPL3, PDK2, DCDC2, AHDC1, DHPS, GHRHR, CD96, OSTF1, ARHGAP25, BRAF, LRRC7, OR4K1, GRIN3A, PBXIP1, ZHX2, ANKRD36, ZNF554, CARNS1, GJB4,
DHX8, COL5A3, FAAH2, SCAF11, ANXA6, CNBD1, ZNF484, DNAH2, SYT8, CSAD, SLC17A7, LGALS12, OR4K13, KRT5, MYO1F, RINL, P3H4, HTR6, CLDN15, OR7G3, HLA-DMA, PCDHAC1, MYH1, GYPE, DNM1L,
FAM227A, AMIGO1, ZFHX2, SACS, MYH2, PCDH15, FANCM, DYNC1H1, EMCN, ADAMTS12, CIPC, KMT2D, SSX6P, KCNG4, PLCB4, RSRC2, BARD1, DNAJB11, NEK3, MOGAT3, PSMC3IP, TRAF2, MAGEA11, RNASE9, OR2T3,
CLDN10, PLA2G6, IL16, ILDR1, DTX1, PIEZO2, SLC5A9, SPAG5, METTL4, ERC2, ZNF611, OR1E1, SERPINB6, JPH2, OR14K1, CCT2, RBL1, DCAF8L1, TM2D1, ZNF234, CD19, PNLIPRP1, SLC9A8, ERBB4, MXRA5,
PRP4K, NAPSB, KRT71, LDB2, SUN1, ADCYAP1R1, XKR3, NUP88, FCGR3B, GABBR2, ZNF812P, ZNF423, SPDYC, RAD21L1, KIF13B, TP63, PPP1R2, ORC2, TFR2, KCNK16, POTED, RESP18, ABCB11, EPG5, CD1E,
CFAP58, NBPF10, AMOTL1, CYP4F3, SPEF2, MT1A, CYC1, HIPK2, ZBTB45, BRWD3, ARHGAP6, EPOR, KSR2, SLC12A7, COL1A2, ELOA2, COL4A4, CFTR, ATXN1, TFCP2L1, CDCA2, UBTF, DLG1, LINGO3, FHOD1,
STON1-GTF2A1L, XRN1, HNRNPUL1, CACNG5, GJB7, DNASE1, MAST2, ZP2
